Organism: Homo sapiens
Source: miEAA, NPInter mature

microRNAs (4):
- hsa-miR-323a-3p
- hsa-miR-33a-3p
- hsa-miR-33b-3p
- hsa-miR-6835-3p

microRNA set: CTC-429P9.1
